# RNA binding

Organism: Pseudomonas aeruginosa PAO1
Source: Gene Ontology annotations
Aspect: molecular function
Evidence codes: IBA biological aspect of ancestor; IEA electronic annotation

Binding to an RNA molecule or a portion thereof.

Genes annotated directly (2):
- hfq (RNA-binding protein Hfq): enables, IEA; IBA
- smpB (SsrA-binding protein): enables, IEA; IBA

Genes annotated directly: enables, IEA (65):
PA1110, pnp, truA, rnr, PA2582, rlmD, tyrS2, rplB, PA0017, truB, era, PA4936, PA3048, rhl, selB, rpsS, rsmA, nusB, rpsC, PA0715, rnhB, rplU, PA0354, PA1785, rnc,
rluD, rpsG, thiI, pheT, rplA, rplX, rluA, rho, rpsJ, PA0733, PA3179, amiR, PA2043, rpsM, rpsE, PA3817, rplF, PA2840, rpsD, cca, rpsT, infA, PA5195, PA3968, csaA,
rpsA, PA4753, PA3626, PA4671, rne, PA4181, PA5127, pcnB, tyrS1, cafA, nusA, PA5019, rluC, ffh, proB

Genes annotated directly: enables, IBA (5):
- PA3297 (ATP-dependent helicase)
- PA4939 (ATP phosphoribosyltransferase)
- rph (ribonuclease PH)
- rplE (50S ribosomal protein L5)
- rpsI (30S ribosomal protein S9)

Further genes annotated to more specific terms (53):
rplC, rpmB, PA2795, rpsN, rplP, gltX, rplK, rplV, metG, PA4952, rplL, rplN, rpsK, rpsF, PA0794, PA3600, qor, rplT, rnpA, PA3961, rpsH, rpmJ1, rpmG, rplD, rpsL,
PA4595, PA3849, PA1960, rplM, ileS, rpsQ, rplO, rplJ, trmA, rplI, acnB, PA3199, PA2680, PA5201, lysS, PA4473, PA0022, acnA, PA3129, rpsO, PA5079, pheS, rpsR, PA4672, rplW,
PA3806, rplR, PA4852

Identifier: GO:0003723
Parent terms: is a nucleic acid binding
Child terms with annotated genes: tRNA binding (26); double-stranded RNA binding (4); single-stranded RNA binding (5); mRNA binding (15); 7S RNA binding (1); rRNA binding (45)
